negative regulation of protein export from nucleus
Canis lupus familiaris, Gene Ontology annotations

Any process that stops, prevents, or reduces the frequency, rate or extent of the directed movement of proteins from the nucleus into the cytoplasm.

Identifier: GO:0046826
Synonyms: down regulation of protein export from nucleus; down-regulation of protein export from nucleus; downregulation of protein export from nucleus; negative regulation of protein export from cell nucleus; negative regulation of protein export out of nucleus; negative regulation of protein transport from nucleus to cytoplasm
Parent terms: is a negative regulation of nucleocytoplasmic transport; is a regulation of protein export from nucleus; is a maintenance of protein location in nucleus; is a negative regulation of intracellular protein transport
Regulates: negatively regulates protein export from nucleus
Aspect: biological process
Evidence codes: IEA electronic annotation

Genes annotated directly (1):
- SP100 (SP100 nuclear antigen): involved in, IEA
